# PMC9538974-JCB 202111137 TableS3.xlsx-AD16 EX527 Up Genes GO BP-Unnamed 20

Organism: Homo sapiens
Source: Enrichr library Rummagene signatures
Set type: gene sets mined from supplementary tables of open-access papers
Resource: https://rummagene.com/

Labelled up (13):
FLCN, MSN, CDH13, NEO1, MYO5A, SRF, BCAR1, MDK, SLC9A1, CD9, DUSP3, IRS2, SOCS5

Study: PMC9538974
